Gene list: PMC3193469 F4
Species: Homo sapiens
Database: Enrichr library PFOCR Pathways 2023
Study: PMC3193469
Set type: genes read from a pathway figure of a published paper
Resource: https://pfocr.wikipathways.org/

Genes (10):
- APC (APC regulator of Wnt signaling pathway)
- APC2 (APC regulator of Wnt signaling pathway 2)
- CDC20 (cell division cycle 20)
- CDH1 (cadherin 1)
- CUL1 (cullin 1)
- CUL3 (cullin 3)
- DDB1 (damage specific DNA binding protein 1)
- RBX1 (ring-box 1)
- RBX1-PS
- SKP1 (S-phase kinase associated protein 1)
